amino acid biosynthetic process
Schizosaccharomyces pombe, Gene Ontology annotations

The chemical reactions and pathways resulting in the formation of amino acids, organic acids containing one or more amino substituents.

Identifier: GO:0008652
Synonyms: amino acid anabolism; amino acid biosynthesis; amino acid formation; amino acid synthesis; cellular amino acid biosynthetic process
Parent terms: is a amino acid metabolic process; is a biosynthetic process
Child terms with annotated genes: L-histidine biosynthetic process (8); alanine biosynthetic process (3); L-ornithine biosynthetic process (2); 4-aminobenzoate biosynthetic process (1); aspartate family amino acid biosynthetic process (28); serine family amino acid biosynthetic process (12); pyruvate family amino acid biosynthetic process (9); glutamate family amino acid biosynthetic process (18); L-homoserine biosynthetic process (3); L-citrulline biosynthetic process (1); amino acid salvage (2); erythrose 4-phosphate/phosphoenolpyruvate family amino acid biosynthetic process (7)
Aspect: biological process
Evidence codes: IEA electronic annotation

Genes annotated directly: involved in, IEA (5):
- met26 (homocysteine methyltransferase Met26)
- cys11 (cysteine synthase)
- hom2 (aspartate semialdehyde dehydrogenase)
- hom3 (aspartate kinase)
- pro2 (glutamate 5-kinase)

Further genes annotated to more specific terms (74):
abz1, aga1, alr1, alr2, alt1, arg1, arg11, arg12, arg3, arg4, arg41, arg5, arg6, arg7, asn1, caa1, car2, cys12, cys2, eca39, gdh1, gln1, glt1, gly1, his1,
his2, his3, his4, his5, his6, his7, hom6, ilv1, ilv3, ilv5, ilv6, leu1, leu2, leu3, lys1, lys12, lys2, lys3, lys4, lys7, lys9, maa1, met11, met17, met3,
met6, met9, pha2, pro1, pro3, ser1, ser2, ser3, shm1, shm2, SPOM_SPAC1039.08, SPOM_SPAC1783.01, SPOM_SPAC56E4.03, SPOM_SPAC57A7.07C, SPOM_SPAC9E9.06C, SPOM_SPBC12C2.03C, SPOM_SPCC1672.01, tda1, thr1, trp1, trp2, trp3, trp4, tyr1
